# P1.aaaa

Organism: Caenorhabditis elegans
Source: Alliance of Genome Resources curated wild-type expression

post-embryonic cell of pedigree P1.aaaa

Genes expressed here (1):
- pag-3 (Zinc finger protein GFI1 homolog pag-3): (Nematoda Life Stage, immunohistochemistry) PMID:11923211

Identifier: WBbt:0007208
Parent terms: is a post-embryonic cell
